Set: H4K20me1 CD14-positive monocyte hg19
Species: Homo sapiens
Database: Enrichr library ENCODE Histone Modifications 2015
Set type: genes marked by a histone modification in a cell type, from ChIP-seq
Resource: http://genome.ucsc.edu/ENCODE/downloads.html

Genes (2000):
AAGAB, AAR2, AARSD1, ABCA2, ABCC10, ABCD4, ABCF2, ABHD11, ABHD17B, ABHD3, ABHD8, ABI3, ABLIM2, ABTB2, ABTB3, ACAD10, ACOT7, ACOX3, ACTL6A, ADAM19, ADAM8, ADAMTS13, ADCK5, ADCY9, ADGRB2,
ADGRG5, ADHFE1, ADM5, ADORA1, AFG3L2, AGAP2, AGAP2-AS1, AGER, AGGF1, AGPAT4, AIRIM, AK2, AK5, AKAP5, AKAP8, AKR1A1, AKT1S1, AKT3, ALAS1, ALDH2, ALG2, ALG3, ALKBH7, ALOX5AP, ALOXE3,
AMBRA1, ANGPTL2, ANGPTL7, ANKIB1, ANKMY1, ANKRD2, ANKRD22, ANKRD30BL, ANKRD52, ANKRD54, ANKZF1, ANP32A-IT1, ANTKMT, ANXA4, AOC2, AP1G1, AP2A1, AP2S1, API5, AQP11, AQR, ARHGAP10, ARHGAP27, ARL4A, ARL6IP1,
ARL9, ARMC1, ARMC12, ARMH1, ARRDC2, ARRDC3, ARRDC5, ARSA, ARSK, ARTN, ASB13, ASB16-AS1, ASB7, ASIC1, ASPHD1, ATAD1, ATAD3B, ATF7, ATG13, ATG16L2, ATG2B, ATG3, ATG4C, ATG4D, ATG9A,
ATIC, ATMIN, ATP10A, ATP11C, ATP13A1, ATP5F1C, ATP5ME, ATP5MJ, ATP5PB, ATP5PF, ATP6AP1, ATP6V0A2, ATP8B2, ATPAF1, ATPAF2, ATXN1L, AURKAIP1, AURKAP1, AVPI1, B4GALT2, B4GALT6, B9D1, BAG3, BAIAP2, BAIAP3,
BANF1, BAX, BAZ1B, BCCIP, BCKDK, BCL2L15, BCLAF3, BDP1, BICDL3P, BICRAL, BLOC1S4, BLOC1S6, BLTP1, BLTP3A, BLVRB, BORA, BRAP, BRAT1, BRD8, BRI3BP, BRICD5, BST2, BTBD6, BUD13, BYSL,
C10orf95, C11ORF48, C12orf57, C15orf61, C15orf62, C18ORF21, C18orf32, C19orf53, C1orf174, C1QBP, C22orf15, C2orf68, C2orf69, C2orf76, C3orf62, C5orf22, C5orf24, C8orf33, C8orf76, C9orf85, CABLES2, CABP1, CACNA1G, CACNB1, CACTIN,
CAD, CAMK1, CAMK2N2, CAMKK1, CAMSAP2, CAPN15, CAPNS2, CARM1, CASC2, CASP2, CASP8, CASTOR3P, CATSPERQ, CBR1, CBX1, CBX7, CC2D1B, CCAR2, CCDC102A, CCDC126, CCDC127, CCDC142, CCDC25, CCDC47, CCDC97,
CCNDBP1, CCNYL1, CCT2, CCT6A, CCZ1B, CD38, CD40, CD68, CD7, CD70, CD99P1, CDC16, CDC25B, CDC27, CDC37, CDC42EP2, CDC42EP5, CDCA2, CDCA4, CDCA8, CDH23, CDHR5, CDIP1, CDK10, CDK12,
CDK5RAP1, CDKN1C, CDR2, CDS2, CEACAM6, CEBPD, CEL, CELF6, CELSR3, CENPL, CENPN, CENPP, CENPT, CEP104, CEP19, CEP76, CEP95, CERS1, CFAP141, CFAP20, CFAP410, CFAP58, CFAP61, CFAP77, CFD,
CFP, CGN, CHCHD1, CHCHD4, CHCHD7, CHD5, CHEK2, CHKA, CHKB, CHKB-CPT1B, CHML, CHMP1A, CHMP1B, CHMP6, CHRAC1, CHRNB2, CHST12, CHST2, CIC, CIDECP1, CITED1, CKAP5, CLCF1, CLEC16A, CLEC7A,
CLIC3, CLK2, CLMB, CLP1, CLTB, CMC2, CMPK1, CNIH2, CNST, CNTRL, COASY, COG1, COG7, COMMD6, COMMD8, COPE, COPRS, COPS3, COPS7A, COPS9, COQ4, CORIN, COX5A, COX6A1, COX7C,
CPNE5, CPOX, CPSF3, CPT1B, CRABP2, CRAMP1, CRBN, CREG1, CREG2, CRIP2, CRYZ, CRYZL1, CSF2RB, CSK, CSKMT, CSPG5, CSRNP2, CSTF2T, CTBS, CTNNBIP1, CTR9, CTTN, CUL9, CUTA, CXCL8,
CXCR3, CYB561A3, CYB561D2, CYB5R1, CYCS, CYCSP52, CYP26C1, CYTH2, D2HGDH, DAP3, DAPK3, DARS2, DBI, DBN1, DCAF1, DCAF10, DCAKD, DCPH1, DCTN1, DCXR, DDA1, DDIT4, DDN, DDX1, DDX41,
DDX42, DDX46, DDX49, DDX5, DDX52, DDX55, DENND10, DENND10P1, DENND11, DENND6B, DEPDC5, DESI1, DEXI, DGCR8, DHFR, DHPS, DHRS3, DHRS4, DHRS4-AS1, DHX38, DHX40, DHX8, DIMT1, DIPK1B, DIS3,
DISP2, DKC1, DLK2, DLX1, DMAC2L, DNAAF2, DNAH3, DNAJC10, DNAJC11, DNAJC17, DNAJC21, DNAJC22, DNASE1L2, DND1, DNMBP, DNMT1, DNTTIP2, DOCK3, DOCK4, DOCK5, DOLK, DOP1A, DOP1B, DPH2, DPM1,
DPM2, DPP7, DPP9, DPRXP4, DRAP1, DRC10, DRD4, DRG1, DROSHA, DSE, DSTN, DTYMK, DUS2, DUS3L, DUSP11, DUSP23, DUSP4, DYRK3, EAF2, ECE2, ECHDC3, ECHS1, ECI1, EDA, EDEM2,
EDF1, EEF1B2, EEIG1, EFCC1, EFNB1, EFR3B, EGR3, EID3, EIF1AD, EIF2AK1, EIF2B4, EIF2B5, EIF3D, EIF3G, EIF3K, EIF4ENIF1, ELF4, ELK1, ELOF1, ELOVL1, EMC6, EME1, EME2, EMG1, EML3,
ENSA, ENTPD6, EOLA1, EP400, EPG5, ERI1, ERO1B, ERVK13-1, ESAM, ESD, ESF1, ETV4, ETV5, EXOC6B, EXOSC10, EXOSC5, EXOSC6, EXT2, FAAP100, FAF1, FAM117A, FAM174B, FAM219B, FAM50A, FAM78A,
FANCD2, FANK1, FARSA, FARSB, FASTKD3, FBF1, FBLIM1, FBRS, FBXL20, FBXL6, FBXO21, FBXO39, FBXO45, FBXO46, FBXO5, FCHSD2, FDPSP2, FDX2, FES, FGD6, FGF11, FGR, FICD, FKSG29, FLAD1,
FLCN, FLJ23867, FLJ90757, FLNC, FLT1, FLVCR2, FLYWCH1, FMN1, FMR1-AS1, FNBP1, FOSL1, FOXD2, FOXD2-AS1, FOXE1, FOXJ2, FOXRED1, FPGS, FPR1, FRG1, FRMD3, FSCN3, FST, FUCA1, FUOM, FUT8,
FXR2, FXYD7, FZD2, G0S2, G6PC3, GABARAP, GABPA, GABPB1, GABPB1-IT1, GADD45A, GADD45B, GADD45G, GAK, GALK1, GALM, GALNT4, GALT, GANAB, GAR1, GAS5, GCAT, GCC2, GCDH, GDF1, GFER,
GFM2, GFOD2, GFPT1, GGCT, GID4, GIN1, GLI4, GLMP, GLRX3, GLT8D1, GM2A, GMFB, GMPR2, GMPS, GNA15, GNB1L, GNGT2, GNMT, GOLGA5, GOLGA7, GOLM2, GON7, GOPC, GP6, GPATCH3,
GPM6B, GPN2, GPR135, GPR157, GPR22, GPR33, GPR62, GPRIN3, GPS1, GRAMD1A, GRIN2D, GRIPAP1, GSTA4, GSTCD, GTF3C1, GTPBP4, GUCD1, GVINP1, GYS1, H1-2, H1-4, H2AC19, H2AX, H2BC5, HAUS3,
HAUS7, HBEGF, HCFC1R1, HCFC2, HDAC10, HDAC8, HEATR6, HECTD3, HECTD4, HES1, HES7, HEXD, HHEX, HIC1, HIF1AN, HIGD1A, HIGD1B, HIGD2A, HILPDA, HINFP, HLA-DRB5, HLA-DRB6, HLX, HMG20B, HMGB1,
HMGN2, HOMER3, HOOK2, HOXA10, HOXA10-HOXA9, HOXA11, HOXA11-AS, HOXA13, HOXA7, HPSE, HS2ST1, HSBP1, HSCB, HSF2BP, HSPA6, HSPD1, HSPE1, HSPE1-MOB4, HTRA4, HUS1B, HYCC2, HYPK, IARS2, ICAM5, ICMT,
ID1, ID2, IDE, IER5L, IFFO1, IFI6, IFIT1, IFIT3, IFNA2, IFT80, IFT81, IL3RA, ILF2, INAFM1, INCA1, INCENP, INE2, ING3, ING5, INIP, INO80, INSR, INTS10, INTS12, INTS15,
INTS8, IPPK, IQCB1, IQCH, IQCK, IQSEC1, IQSEC2, IRGQ, ISG20L2, ITGB1BP1, ITGB1BP2, ITPKA, JADE1, JMJD4, JMJD6, JOSD1, KANSL2, KATNIP, KBTBD4, KCNH4, KCNJ4, KCNK15, KCTD11, KCTD13, KCTD17,
KCTD4, KCTD9, KDELR1, KDM1B, KIAA0319L, KIAA0753, KIAA1191, KIF1A, KIF1C, KIF20A, KIFBP, KIFC2, KIN, KLHDC3, KLHDC4, KPNA1, KREMEN2, KRI1, KRIT1, KRTAP3-2, KRTCAP3, L2HGDH, LACTB2, LAMTOR5, LAS1L,
LDAF1, LDLRAD3, LENEP, LGALS1, LHX3, LILRA5, LINC00102, LINC00235, LINC00273, LINC00852, LINC00921, LINC02878, LINS1, LLPH, LMAN1, LMBR1, LMBRD2, LMNA, LMNB1, LOC100128071, LOC100128881, LOC100129387, LOC100129550, LOC100129716, LOC100130581,
LOC100130705, LOC100130880, LOC100131089, LOC100131094, LOC100131193, LOC100131234, LOC100132774, LOC100133612, LOC100134713, LOC100144603, LOC100189589, LOC100271836, LOC100287042, LOC100288181, LOC100288198, LOC100289019, LOC100505676, LOC100505876, LOC100506023, LOC100506046, LOC100506314, LOC100506548, LOC100506686, LOC100506810, LOC100506963,
LOC100507178, LOC100507401, LOC100652768, LOC100859930, LOC144481, LOC148189, LOC152217, LOC155060, LOC283922, LOC284801, LOC285074, LOC285456, LOC285847, LOC285972, LOC286437, LOC286467, LOC387723, LOC389634, LOC389791, LOC401320, LOC440434, LOC595101, LOC643988, LOC644961, LOC646471,
LOC652276, LOC653486, LOC91450, LOC96610, LPCAT4, LRP5L, LRP8, LRPPRC, LRRC28, LRRC3, LRRC41, LRRFIP1, LRRK1, LSM4, LSM7, LSS, LTAP1, LTB4R2, LTBP4, LTN1, LY86-AS1, LYPLA1, LYPLA2, LYSET, MACIR,
MAD1L1, MALSU1, MAMDC4, MAN1A1, MAN2B2, MANF, MAP2K2, MAP3K11, MAP3K14, MAP3K21, MAP7, MAPK9, MAPKAPK5, MAPKAPK5-AS1, MARS1, MARS2, MAST2, MATN1, MAVS, MBD3, MBLAC1, MBNL3, MBP, MCC, MCM9,
MDGA1, MEA1, MEAF6, MEAK7, MED14, MED19, MED20, MED25, MED6, MEF2B, METRN, METTL14, METTL17, METTL23, METTL25B, METTL2B, MFN1, MFN2, MFSD12, MGC12916, MIB2, MICALL2, MIF4GD, MIGA2, MILR1,
MIMS2, MINK1, MIR1181, MIR1184-1, MIR1184-2, MIR1184-3, MIR1204, MIR1206, MIR1207, MIR1226, MIR1238, MIR1248, MIR126, MIR1292, MIR1304, MIR132, MIR1322, MIR133A1, MIR135A1, MIR139, MIR148B, MIR1539, MIR17, MIR181A1, MIR181A2,
MIR181B1, MIR181B2, MIR186, MIR18A, MIR196B, MIR19A, MIR19B1, MIR20A, MIR21, MIR212, MIR22, MIR223, MIR2276, MIR23A, MIR23AHG, MIR24-2, MIR2467, MIR26B, MIR27A, MIR2909, MIR3064, MIR3131, MIR3155A, MIR3155B, MIR3162,
MIR3187, MIR3190, MIR3191, MIR32, MIR3648-1, MIR3651, MIR3676, MIR3677, MIR3687, MIR374A, MIR3913-1, MIR3913-2, MIR3916, MIR3939, MIR3944, MIR3945, MIR4315-1, MIR4315-2, MIR4426, MIR4479, MIR4513, MIR4517, MIR4521, MIR4526, MIR4531,
MIR4635, MIR4639, MIR4644, MIR4648, MIR4658, MIR4667, MIR4676, MIR4684, MIR4685, MIR4700, MIR4712, MIR4721, MIR4730, MIR4740, MIR4745, MIR4754, MIR4762, MIR4766, MIR4769, MIR4783, MIR4787, MIR500B, MIR501, MIR502, MIR5047,
MIR545, MIR548H4, MIR553, MIR570, MIR580, MIR615, MIR624, MIR628, MIR639, MIR658, MIR660, MIR663A, MIR663B, MIR744, MIR765, MIR877, MIR922, MIR92A1, MIR938, MIR98, MIRLET7A1, MIRLET7BHG, MIRLET7F1, MIRLET7F2, MITF,
MKI67, MLF2, MMGT1, MMP24, MOAP1, MOCS3, MOGS, MORN5, MOSPD3, MPST, MPV17L2, MRI1, MRPL17, MRPL18, MRPL27, MRPL34, MRPL43, MRPL47, MRPL58, MRPS2, MRPS25, MRPS26, MRPS34, MRPS7, MSH3,
MSL1, MSMO1, MSRB1, MT2A, MTA2, MTFR1L, MTM1, MTMR4, MTMR9, MTRR, MUS81, MUTYH, MX2, MYBBP1A, MYBPHL, MYG1, MYL12B, MYL5, MYO1C, MZT1, N4BP2L2-IT2, NAA16, NAE1, NAGK, NAGS,
NARF, NAT14, NBAS, NBPF1, NCAPD2, NCAPD3, NCBP2, NCBP3, NCDN, NCKAP1, NCLN, NDUFA6, NDUFA8, NDUFAB1, NDUFAF5, NDUFB10, NDUFB2, NDUFB3, NDUFB5, NDUFB7, NDUFC2, NDUFC2-KCTD14, NDUFS1, NDUFS3, NDUFS6,
NDUFS8, NEAT1, NECTIN2, NEDD8, NEDD8-MDP1, NEDD9, NEFH, NEK4, NES, NEU1, NFATC2IP, NFIX, NFKBID, NFRKB, NGRN, NHLRC2, NHLRC3, NHSL1-AS1, NIFK, NIPAL3, NIPSNAP2, NKX2-3, NKX6-1, NLGN3, NLRX1,
NMB, NME6, NMT1, NMUR1, NOAZFP, NOL4L, NOL9, NOLC1, NOP16, NOP2, NOP58, NPAS4, NPEPPS, NPLOC4, NPRL2, NR1D1, NRIP2, NRN1L, NSA2, NSMCE4A, NSMF, NT5C, NT5DC3, NTAN1, NTN3,
NTNG2, NUBP2, NUCB1, NUDC, NUDT15, NUDT16L1, NUDT16L2P, NUDT19, NUP188, NUP85, NUP98, NUTF2, NVL, NXPE3, NXT1, OCEL1, ODC1, ODF2, OGDH, OGFOD2, OGFOD3, OGG1, OLIG2, OPRL1, OR2B11,
OR4M2, ORC2, OSBPL3, OSR2, OST4, OSTC, OSTM1, OTUD3, OTUD5, OVOL1, PACS2, PADI2, PADI4, PAICS, PALS1, PAM, PANK2, PANX2, PAOX, PAQR4, PAQR7, PASK, PAXX, PCBD1, PCBP1,
PCCA, PCDH1, PCIF1, PCK2, PCM1, PCNA-AS1, PCYOX1L, PDCD2, PDCD7, PDE4DIP, PDE6D, PDHA1, PDK1, PDLIM7, PDPK1, PDXDC1, PDXP, PEBP1, PEDS1, PEDS1-UBE2V1, PEPD, PEX13, PEX39, PGAM4, PGAP2,
PGLS, PGPEP1, PHAX, PHB2, PHC2, PHF10, PHF23, PHF7, PHF8, PHKA2, PI4K2A, PIAS3, PIBF1, PIDD1, PIF1, PIGF, PIGL, PIGM, PIGX, PIK3C2A, PIK3R2, PILRA, PIN1, PINK1, PIP4K2C,
PIP5KL1, PITHD1, PIWIL2, PKD2, PLA2G15, PLA2G4B, PLAG1, PLAU, PLCB3, PLD2, PLEKHG2, PLIN2, PLIN3, PLK1, PLOD1, PLOD3, PLPP6, PMM2, PMS2P3, PNN, PNOC, POC1B, POC1B-GALNT4, PODNL1, POFUT4,
POLR1G, POLR2C, POLR2D, POLR2G, POLR2I, POLR2J4, POLR2M, POLR3A, POLR3C, POLR3E, POLR3H, POLR3K, POP7, POU5F1P4, PPA1, PPARA, PPAT, PPIP5K2, PPM1F, PPM1G, PPM1J, PPP1CA, PPP1R13L, PPP1R14B, PPP1R26,
PPP1R35, PPP1R7, PPP1R8, PQBP1, PRDX3, PRDX6, PRELID3B, PRKAR2A, PRKCI, PRMT1, PRMT9, PROC, PROSER1, PRPF31, PRPS2, PRR14, PRR32, PRRC1, PRTN3, PSMA5, PSMB3, PSMC6, PSMD1, PSMD3, PSMD8,
PSME3, PSMG2, PSPH, PTDSS2, PTGER1, PTGES2, PTPN18, PTPN6, PTPRCAP, PTPRU, PUM3, PUS10, PVR, PWWP2A, PYGO2, PYROXD2, PYY, QSOX2, RAB11FIP2, RAB15, RAB20, RAB37, RAB3A, RAB3D, RAB5B,
RAB8A, RABAC1, RABEP2, RABGGTA, RAD54L2, RAD9A, RALGPS1, RAMAC, RAPGEFL1, RARA, RASD1, RASL11A, RAVER1, RBBP4, RBIS, RBM15B, RBM22, RBMX, RBSN, RC3H2, RCCD1, RCL1, RDH14, RDH5, REC8,
REEP2, REEP4, RELB, REV3L, RFC2, RFFL, RFLNB, RFNG, RFX8, RGS19, RHBDF2, RHNO1, RILP, RING1, RIOK2, RIOX2, RMND1, RMND5A, RNF103-CHMP3, RNF115, RNF139, RNF181, RNF187, RNF216P1, RNF217-AS1,
RNF41, RNH1, RNU6ATAC, ROCK1P1, ROM1, ROPN1L, RPA4, RPAP3, RPL14, RPL17, RPL17-C18orf32, RPL19, RPL27, RPL27A, RPL29, RPL34, RPL39, RPL41, RPL8, RPS10, RPS10-NUDT3, RPS13, RPS16, RPS2, RPS20,
RPS21, RPS23, RPS5, RPS6KA1, RPS6KA5, RPS6KB1, RRAGC, RRM2, RRN3P3, RRP15, RRP1B, RRP7A, RRS1, RSAD1, RSL1D1, RSPH6A, RSPH9, RTCA, RTF1, RTL10, RTL8A, RTN2, RUFY2, RUFY3, RUNDC1,
RUVBL2, RXFP4, S100A8, S100PBP, SAMD10, SAMD15, SAMSN1, SBNO1, SCAMP3, SCARNA1, SCARNA11, SCGB1C1, SCO2, SCRIB, SCRT1, SCRT2, SCT, SCYL1, SDC3, SDE2, SDHA, SDHAF1, SDHAP1, SDHD, SEBOX,
SEC24A, SEC31A, SEC31B, SEC61B, SEC61G, SEH1L, SELENOF, SELENOS, SEMA3B, SEMA3F, SENP3, SENP3-EIF4A1, SEPTIN6, SERPINB8, SERTAD1, SET, SETD4, SEZ6L, SEZ6L2, SF3A3, SFI1, SFMBT2, SFSWAP, SGF29, SGPP1,
SGSH, SGSM2, SH2B1, SH3BP1, SH3BP4, SHBG, SHFL, SHLD2, SHQ1, SIGLEC9, SIN3A, SIPA1L3, SIRPB1, SIRPD, SIRT7, SKIC3, SKOR1, SKP1, SKP2, SLBP, SLC11A2, SLC13A3, SLC16A1, SLC19A1, SLC22A20P,
SLC25A1, SLC25A20, SLC25A25, SLC25A28, SLC25A32, SLC25A44, SLC25A5-AS1, SLC26A11, SLC26A2, SLC26A6, SLC27A1, SLC2A13, SLC2A4, SLC30A5, SLC33A2, SLC35A1, SLC35B2, SLC35C1, SLC35D3, SLC39A13, SLC46A2, SLC4A7, SLC52A2, SLC5A5, SLC8B1,
SLC9A6, SLC9A9, SLFN5, SLMO2-ATP5E, SMARCD1, SMC4, SMG6, SMG9, SMIM19, SMIM5, SNAP47, SNAPC2, SNAPC3, SNAPIN, SNHG6, SNHG8, SNIP1, SNORA10, SNORA11B, SNORA13, SNORA15, SNORA18, SNORA24, SNORA27, SNORA31,
SNORA33, SNORA3A, SNORA3B, SNORA4, SNORA40, SNORA41, SNORA44, SNORA50C, SNORA51, SNORA53, SNORA55, SNORA56, SNORA57, SNORA5A, SNORA5C, SNORA6, SNORA61, SNORA62, SNORA63, SNORA64, SNORA65, SNORA67, SNORA68, SNORA69, SNORA71A,
SNORA7B, SNORA80B, SNORA81, SNORA84, SNORD10, SNORD100, SNORD102, SNORD104, SNORD105, SNORD11, SNORD110, SNORD15B, SNORD17, SNORD19B, SNORD1A, SNORD1B, SNORD21, SNORD22, SNORD23, SNORD24, SNORD25, SNORD26, SNORD27, SNORD28, SNORD29,
SNORD30, SNORD31, SNORD32A, SNORD33, SNORD34, SNORD35A, SNORD35B, SNORD36A, SNORD36B, SNORD36C, SNORD38A, SNORD38B, SNORD44, SNORD47, SNORD49A, SNORD49B, SNORD5, SNORD51, SNORD54, SNORD56, SNORD57, SNORD58A, SNORD58B, SNORD58C, SNORD60,
SNORD61, SNORD65, SNORD69, SNORD70, SNORD71, SNORD73A, SNORD74, SNORD75, SNORD76, SNORD77, SNORD78, SNORD79, SNORD80, SNORD81, SNORD83A, SNORD83B, SNORD86, SNORD87, SNORD90, SNORD92, SNORD97, SNORD99, SNRNP25, SNRNP27, SNRNP40,
SNRPA1, SNRPD3, SNX11, SNX16, SNX17, SNX21, SNX25, SNX8, SOCS2, SORT1, SOX15, SOX4, SP2, SP9, SPATA13, SPATA25, SPATA32, SPATA33, SPCS1, SPECC1L, SPG21, SPHAR, SPIRE1, SPIRE2, SPN,
SPPL2B, SPR, SPRY4, SPTAN1, SRBD1, SRFBP1, SRGAP2B, SRP14, SRP68, SRPRA, SRR, SRSF10, SRSF12, ST13, ST3GAL3, STAU2, STIP1, STK40, STON1, STON1-GTF2A1L, STRADA, STRIP1, STX10, STX2, STX4,
STX5, SUCLA2, SUMO2, SUN2, SUPT4H1, SURF6, SUZ12, SYAP1, SYF2, SYNE3, SYNGR1, SYS1, SYS1-DBNDD2, SYT2, SYVN1, TAB3, TACR3, TAF8, TAGLN, TAL1, TAMM41, TAOK2, TARS3, TAX1BP3, TBC1D10A,
TBC1D13, TBC1D2B, TBCC, TBCD, TBX6, TCF20, TCF3, TCFL5, TCOF1, TEC, TECR, TEDC1, TESK2, TEX2, TEX261, TFAP2E, TFB2M, TFE3, TFPT, TFRC, TGFA, TGIF2-RAB5IF, TGS1, THEM6, THEMIS2,
THG1L, THOC6, TIAL1, TIGD2, TIGD3, TIMM13, TIMM17B, TIMM29, TIMM8B, TIPE1, TIPRL, TIRAP, TLCD3B, TLR1, TM7SF2, TM9SF1, TMA7, TMC4, TMCC1, TMED1, TMED2, TMEM106A, TMEM109, TMEM121B, TMEM132A,
TMEM138, TMEM141, TMEM150A, TMEM175, TMEM176B, TMEM186, TMEM214, TMEM268, TMEM35B, TMEM39B, TMEM43, TMEM53, TMEM68, TMEM70, TMEM80, TMEM95, TMIE, TMOD4, TMSB10, TMSB4X, TMUB2, TMX2, TMX2-CTNND1, TNFRSF11A, TNK2,
TNRC6C, TOMM22, TOMM40, TOMM40L, TOMM5, TOP1MT, TOR1B, TPCN1, TPGS1, TPRG1L, TRAF2, TRAF7, TRAFD1, TRAPPC5, TREX1, TRIL, TRIM17, TRIT1, TRMT44, TRMU, TRNT1, TRRAP, TRUB2, TSLIG1, TSN,
TSNARE1, TSPAN33, TSPOAP1, TSPYL1, TSPYL2, TSR1, TSR2, TSSC4, TSSK3, TSSK4, TST, TSTD1, TTBK2, TTC14, TTC31, TTC33, TTC36, TTC39B, TTF1, TTI2, TTLL12, TUBA4A, TUBA4B, TUBA8, TUBB1,
TUBB6, TUBD1, TUBGCP2, TUBGCP3, TUBGCP4, TUBGCP6, TUFM, TUFT1, TWF1, TWF2, TWNK, TXN, TXNDC17, TXNDC5, TXNDC9, TXNL4B, UBA2, UBA5, UBA52, UBALD1, UBAP2L, UBE3D, UBL4A, UBL5, UBLCP1,
UBQLN4, UBR7, UBTD2, UFM1, UGGT2, UHRF1, UNC119B, UQCC2, UQCC3, UQCRB, UQCRC2, UQCRH, USB1, USP16, USP37, USP39, USP42, USP48, USP5, UTP11, UTP14C, UTP6, VAMP1, VAMP2, VAMP5,
VDAC1, VDR, VEZT, VGF, VIRMA, VPS13B, VPS18, VPS26B, VPS33B, VPS36, VPS51, VPS53, VRK3, VTI1A, VWA3B, WASH2P, WBP1, WDR24, WDR4, WDR53, WDR5B, WDR6, WDR73, WDR77, WDR97,
WNK4, WNT1, WNT10B, WRAP53, XAB2, XKR7, XRCC6, XTBD1, YAF2, YARS1, YBEY, YEATS4, YES1, YIPF2, YJU2, YPEL3, YY1AP1, ZBTB26, ZBTB3, ZBTB37, ZBTB42, ZC2HC1A, ZC2HC1C, ZC3H10, ZC3H14,
ZCCHC14, ZCCHC17, ZDHHC6, ZDHHC7, ZFAND1, ZFAT-AS1, ZFP62, ZFPM1, ZFYVE16, ZFYVE26, ZMAT2, ZMPSTE24, ZNF124, ZNF20, ZNF212, ZNF251, ZNF252P-AS1, ZNF277, ZNF281, ZNF282, ZNF324, ZNF44, ZNF467, ZNF469, ZNF473,
ZNF48, ZNF511, ZNF557, ZNF575, ZNF595, ZNF623, ZNF628, ZNF639, ZNF684, ZNF696, ZNF718, ZNF775, ZNF778, ZNF780A, ZNF782, ZNF821, ZNF862, ZNF92, ZNHIT1, ZNHIT2, ZSCAN29, ZSWIM1, ZSWIM8, ZW10, ZYG11B
